ZNF765 (zinc finger protein 765)
Homo sapiens, ChEA3 tissue library, muscle

Content: genes co-expressed with the factor in samples of this tissue

Co-expressed genes (300):
ZNF347, ZNF891, CDKL5, HSD17B2, DISP2, WHAMMP3, SIGLEC10, TSPAN10, SLC44A3-AS1, SLC28A2, LRRC74B, FAM227A, PUS7L, ZNF426, HLA-L, CFAP92, ZNF382, TPTE2P2, ZNF225, ZNF470, CA5B, ZNF788P, ZNF773, ZNF813, ZNF675,
ZNF200, LILRA2, ZNF493, ZNF780A, AC156455.2, ZKSCAN3, CCDC148, ZNF562, SSTR2, LRRC57, NPFFR1, FAM221A, ZNF101, RP5-1000K24.2, EFHC1, ZNF519, ZNF506, RP11-47I22.4, NIBAN3, SFT2D2, RP11-307A17.2, KIAA2012, DNAAF1, KIR3DX1, CCDC30,
SLFN12L, HELB, ZNF793, RP11-226E21.4, CECR7, SLC27A5, SCIN, ZNF549, RP11-10O17.1, LINC02898, TCAF2, PRDM7, EYS, C2orf92, ZBTB8B, ZNF766, TEX9, ADGRF1, EFCAB11, GALR1, ZNF717, FRRS1L, SLC6A20, ZNF37A, RP11-124L9.2,
C12orf76, RAD51D, ODF2L, TPH2, RPAP2, RP11-515E23.1, CYP4F8, RP11-308D16.2, ZNF490, FBXO24, LCLAT1, RP11-526A4.1, LINC00680, INTU, OLA1P3, ZDHHC15, KLRD1, NME7, SLC35E3, SPATA6L, CA5A, SHC4, CLN5, ALG11, C2orf81,
HTRA4, ZNF480, PCDHA4, FSIP2, NOPCHAP1, ATP9B, EFCAB3, HTN3, ZNF19, RP11-153M7.3, FAM228B, ZNF37BP, CRYBB2P1, ZNF665, CCDC122, DPY19L2P2, FRK, UGT1A1, WTIP, RILPL2, EPPIN, RP11-749H20.3, CFAP69, ASB3, TBC1D32,
RP11-153I24.5, TTC6, SCART1, SACK1F, XRCC2, RP11-726G1.1, CCDC144A, WDPCP, ZNF713, ZNF471, NAPG, CTD-2311M21.2, MTRFR, MCF2L2, ZNF430, ALPK1, PDE12, DNAH7, NAALADL2, ZNF26, KYNU, ZNF611, SLC35F4, SLC26A8, NWD1,
AC073065.3, KIF6, NANOG, KLRK1, IKZF3, PPP5D1P, MTO1, MMS22L, THUMPD1, LYPD5, C12orf60, SFXN2, SPEF2, AL023806.1, TMEM212, GSTO2, ZNF670-ZNF695, CEP43, ORC4, C4BPB, KPNA5, FAM241A, AC008072.1, AC005281.1, SULT1B1,
EFCAB6, MCM9, CYP3A5, CCDC125, CHST12, PGBD2, IGFL4, SLC38A6, ADAMTSL3, CTC-281F24.3, ANKRD36BP2, KIAA1328, SPN, SULT1C5P, REDIC1, RDH16, ZSCAN30, OR7D2, DDHD1, KCNV1, TPTE, FTO, PDE6A, DCDC1, KRABD5,
MIPOL1, ZNF557, ACSM2A, SRD5A1, OPHN1, ZNF829, HTN1, RASEF, RP11-111M22.2, UNC80, TSLIG3C, CHRM5, AP002962.1, RP11-536C10.3, CCDC171, FAM47E, IYD, GPALPP1, GLB1L3, BX004987.1, ASTN2, PDP2, ACBD7, B4GALNT2, RP11-74M13.4,
BLOC1S6, CYB5R4, DLEU1, CFAP47, ANXA13, LILRB4, ERVW-1, ANKRD18DP, CFAP54, CCDC180, SLC4A8, SLC35A3, CCDC169, MGAT4C, POU5F2, IQCF3, RP5-1063M23.3, ADH4, PARP15, ZNF429, RP11-455G16.1, ANKRD20A3P, SCG3, UTS2B, TCTN1,
XKR9, PEX26, ADAM32, RSU1P2, SPTLC3, CFAP221, STK33, PRDM5, STXBP4, SERTAD4BP, ATXN3, TBC1D8B, RP11-169L17.3, TMEM45A, ZC3H11D, SLC19A4P, ZFP14, SLC14A2, GLIPR1L2, RP11-646I6.3, ZNF431, CYP27C1, USP33, ZNF8, PPIP5K2,
HERC2P8, C4orf36, NXNL2, MORC4, FCRL5, APOL4, POTEC, ZNF529, NPAP1, HERC2P5, SHISA9, POU2AF1, SLC22A25, RP3-454G6.2, FOXL2NB, HINFP, ARHGAP15, ABHD12B, ZNF716, HLA-DQA1, CFAP97D1, GNRHR2, LDHAL6CP, GXYLT1P4, DDX25
